microRNA set: viral RNA genome packaging (GO:0019074)
Species: Homo sapiens
Database: miEAA, GO Annotations indirect mature

microRNAs (117):
hsa-miR-3124-3p hsa-miR-4723-5p hsa-miR-301b-3p hsa-miR-3613-3p hsa-miR-130a-3p hsa-miR-646 hsa-miR-143-3p hsa-miR-759 hsa-miR-3654 hsa-miR-6134 hsa-miR-545-3p hsa-miR-92a-3p hsa-miR-202-5p hsa-miR-4665-5p hsa-miR-877-3p hsa-miR-2909 hsa-miR-16-5p hsa-miR-5698 hsa-miR-3158-3p hsa-miR-5011-5p hsa-miR-29a-3p hsa-miR-222-3p hsa-miR-5089-3p hsa-miR-22-3p hsa-miR-4524a-3p
hsa-miR-139-5p hsa-miR-548v hsa-miR-587 hsa-miR-4446-3p hsa-miR-505-3p hsa-miR-335-5p hsa-miR-484 hsa-miR-625-5p hsa-miR-1323 hsa-miR-1912-3p hsa-miR-885-3p hsa-miR-331-3p hsa-miR-4520-3p hsa-miR-4428 hsa-miR-1248 hsa-miR-215-5p hsa-miR-6878-5p hsa-miR-302c-5p hsa-miR-7111-5p hsa-miR-218-5p hsa-miR-1237-3p hsa-miR-337-3p hsa-miR-3175 hsa-miR-148b-3p hsa-miR-3173-3p
hsa-miR-130b-3p hsa-miR-548m hsa-miR-5584-3p hsa-miR-548az-3p hsa-miR-6501-3p hsa-miR-92a-2-5p hsa-miR-558 hsa-miR-3688-5p hsa-miR-145-5p hsa-miR-548e-3p hsa-miR-301a-3p hsa-miR-29c-3p hsa-miR-5010-5p hsa-miR-4277 hsa-miR-148a-3p hsa-miR-548ar-3p hsa-miR-4472 hsa-miR-152-3p hsa-miR-2053 hsa-miR-4447 hsa-miR-1296-5p hsa-miR-548a-3p hsa-miR-125a-5p hsa-miR-1-3p hsa-miR-3666
hsa-miR-6891-5p hsa-miR-4477b hsa-miR-4540 hsa-miR-192-5p hsa-miR-29b-3p hsa-miR-4272 hsa-miR-26b-5p hsa-miR-3681-3p hsa-miR-644a hsa-miR-4302 hsa-miR-548o-3p hsa-miR-554 hsa-miR-1277-5p hsa-miR-6074 hsa-miR-4638-3p hsa-miR-124-3p hsa-miR-1275 hsa-miR-4653-3p hsa-miR-425-5p hsa-miR-19a-3p hsa-miR-187-5p hsa-miR-6838-3p hsa-miR-548f-3p hsa-miR-28-3p hsa-miR-4311
hsa-miR-891a-3p hsa-miR-5088-5p hsa-miR-6870-5p hsa-miR-3924 hsa-miR-221-3p hsa-miR-128-3p hsa-miR-6834-3p hsa-miR-582-5p hsa-miR-454-3p hsa-miR-190a-3p hsa-miR-216a-3p hsa-miR-6882-3p hsa-miR-19b-3p hsa-miR-4525 hsa-miR-6868-3p hsa-miR-1295b-5p hsa-miR-4295
